Organism: Homo sapiens
Source: Alliance of Genome Resources disease annotations
Evidence codes: IAGP association of genotype and phenotype

Associated genes (1):
- ACTL9 (actin like 9): implicated, IAGP

Disease: spermatogenic failure 53
A spermatogenic failure characterized by infertility resulting from absence of oocyte activation and ultrastructural abnormalities of the sperm head that has material basis in homozygous or compound heterozygous mutation in the ACTL9 gene on chromosome 19p13.2.
Identifier: DOID:0112279
Synonyms: SPGF53
Parent terms: is a autosomal recessive disease; is a spermatogenic failure
